Disease: Otorhinolaryngologic Neoplasms
Species: Homo sapiens
Database: Rat Genome Database disease ontology annotations
Description: A general concept for tumors or cancer of any part of the EAR; the NOSE; the THROAT; and the PHARYNX. It is used when there is no specific heading.
Identifier: DOID:9006815
Synonyms: Ootorhinolaryngeal Neoplasm; Otorhinolaryngeal Cancer; Otorhinolaryngological Neoplasm; Otorhinolaryngologic Neoplasm
Parent terms: is a Head and Neck Neoplasms; is a Otorhinolaryngologic Diseases
Child terms with annotated genes: acoustic neuroma (13); Pharyngeal Neoplasms (194); Laryngeal Neoplasms (53); Nose Neoplasms (20)
Evidence codes: IEP expression pattern

Genes annotated directly (1):
- ATM (ATM serine/threonine kinase): severity, IEP PMID:21127011

Further genes annotated to more specific terms (253):
DAPK1, ARID2, IGFBP3, H1-4, GPX3, MYCBP, HOMER3, FGFR4, ACKR3, ITGB4, ARID5B, CHD4, MST1R, CTTN, ABCB1, FOSL2, MIER2, CDH1, CFLAR, TERT, BTK, TP53, FUBP1, SPEN, SOD2,
MECOM, MAP2K7, MTUS1, MGA, UCHL1, TAP1, JAK2, CHRNA5, TNFRSF19, KAT6A, NOS3, FGFR3, MIR34C, CAT, MAML3, NAT1, CD274, ERCC5, SOCS1, MIR31, GSTM3, HRAS, UBR5, ERBIN, ANXA2,
RAC1, ARTN, EGFR, KDM6B, FGFR1, TLK1, BCL2, MICA, MIR136, CTPS1, MMP2, BDNF, CXCL8, XRN2, CMTR2, GAS6, FOXO3, MMP9, SMARCE1, EZH2, ERCC1, SLC24A3, CCND2, PDZK1, SNRPD1,
PCSK1N, ANXA1, RELA, FLT1, AQP1, SOX4, VEGFA, ST3GAL4, MIR196A2, PRDM1, PIK3CA, MIR154, TRPA1, PAX3, TSC2, ARID4B, SNRPE, VCAN, WIF1, PTEN, MYCN, ADH1B, KANSL1, MIR10A, TOP2A,
CYP2E1, SETD2, MAGI2, MAPK14, SMARCB1, GSTP1, DDR2, SNRPF, NETO2, SERPINF1, NOD2, ISYNA1, CYP2A6, KDM3A, HLA-DQA1, BRCA1, IGF1, HLA-DQB1, MIR222, SOX11, DTL, MIR132, ERN1, MLH1, SLC7A5,
ERBB4, SRC, XDH, MYB, CR2, NDRG1, FBXW7, GRIN2A, BAP1, IGFBP2, MUC5B, JAG1, KMT2D, FAT1, ADH7, ESPL1, IRX4, MORF4L1, BRD1, FANCM, KRT15, TNFAIP3, MAGI1, ATR, EFHD1,
CALR, CAV1, RAD52, RASSF2, UHRF1, CNTN6, DMBT1, FOXP2, STAT5B, PYGB, FANCA, GDNF, HLA-DRB1, PPIA, SLC3A2, SRCAP, NOTCH1, XPC, GSTM1, MSH2, FAS, GINS2, CD163, ERBB2, BCOR,
STAT3, ERCC2, ASPM, GUCY1A1, MIR21, MLC1, HNF1A, XAGE1A, MYBL1, FGFR2, ERCC6, CREBBP, FOXL2, PTGS2, ADA, ARID1A, STAG3L1, H2AC16, BRAF, CDC73, CLPTM1L, EN1, ATRX, SMC1A, MARCKS,
CXCR4, SMARCA4, PTGER2, CDKN1A, DAB2IP, ZIM2, MIR423, SERPINA3, GPX1, PRKDC, NTRK3, JAK3, EDNRA, NSD1, MARK2, KRT5, IL17RD, EP300, INSRR, BCL11A, DTX4, MIR155, SPP1, GAS2, CSF1R,
MAP2K4, KDR, NOS2, BCORL1, WRAP53, NAT2, JMJD1C, ERBB3, SOX2, TET2, SMARCA2, KDM6A, PLCG1, NFIB, TRAF6, CLU, CCND1, SNRPG, NF2, XRCC1, CXCL12, MAP2K2, SON, RBFOX2, FGF16,
KMT2C, WNT5B, EFNB2
